Organism: Rattus norvegicus
Source: Rat Genome Database disease ontology annotations
Evidence codes: ISO sequence orthology

Genes annotated directly (1):
- Nobox (NOBOX oogenesis homeobox): ISO from CTD; ISO from OMIM; ISO from ClinVar PMID:17701902

Disease: primary ovarian insufficiency 5
A primary ovarian insufficiency that has material basis in heterozygous mutation in the NOBOX gene on chromosome 7q35.
Identifier: DOID:0080862
Synonyms: NOBOX-RELATED CONDITION; POF5; premature ovarian failure 5
Parent terms: is a autosomal dominant disease; is a primary ovarian insufficiency
